Neoplastic Processes
Homo sapiens, Rat Genome Database disease ontology annotations

The pathological mechanisms and forms taken by tissue during degeneration into a neoplasm and its subsequent activity.

Identifier: DOID:9008192
Parent terms: is a disease of cellular proliferation; is a Pathologic Processes
Child terms with annotated genes: Neoplasm Metastasis (537); Anaplasia (2); Spontaneous Neoplasm Regression (2); Residual Neoplasm (2); Neoplasm Invasiveness (217); Neoplasm Recurrence, Local (43); Carcinogenesis (183)
Further genes annotated only to more specific terms: 789
Evidence codes: EXP inferred from experiment; IEP expression pattern

Genes annotated directly (11):
- APOBEC3B (apolipoprotein B mRNA editing enzyme catalytic subunit 3B): EXP from CTD PMID:26258849
- ETV1 (ETS variant transcription factor 1): EXP from CTD PMID:27783944
- HDLBP (high density lipoprotein binding protein): EXP from CTD PMID:25129143
- HOXD9 (homeobox D9): EXP from CTD PMID:26075790
- ETV4 (ETS variant transcription factor 4): EXP from CTD PMID:27783944
- ERG (ETS transcription factor ERG): EXP from CTD PMID:27783944
- HRAS (HRas proto-oncogene, GTPase): EXP from CTD PMID:12082015
- CHAF1B (chromatin assembly factor 1 subunit B): IEP PMID:22882088
- ETV5 (ETS variant transcription factor 5): EXP from CTD PMID:27783944
- APOBEC3A (apolipoprotein B mRNA editing enzyme catalytic subunit 3A): EXP from CTD PMID:26258849
- EWSR1 (EWS RNA binding protein 1): EXP from CTD PMID:27783944
